# ZNF786 (zinc finger protein 786)

Organism: Homo sapiens
Source: ChEA3 tissue library, retina
Content: genes co-expressed with the factor in samples of this tissue

Co-expressed genes (300):
TAS2R30, RP11-114M5.1, ECT2L, MORN1, DCDC2B, LRRC19, RP11-162G10.1, RP11-445J14.1, GGNBP1, RP11-23J9.7, C6orf163, RP11-974F13.5, ZNF485, CLDN18, EBLN2, C1GALT1P1, SLC60A2, RP11-526D8.11, AC000367.1, TAS2R50, TAS2R13, MSS51, MKRN2OS, RP11-99A14.1, FCF1P5,
ZNF90P1, MSANTD1, COL10A1, TAS2R18P, GJD4, TAS2R19, HNRNPRP1, RP11-393I2.2, RP11-72B4.2, ANGPTL3, RP5-916O11.3, RP11-617J18.1, TAS2R31, RP11-797J4.1, MRPL22P1, RP11-491H9.3, PRELID1P3, TAS2R46, PKD2L2, RP11-673D15.7, RP11-351O1.4, GUSBP2, TAS2R12P, RP11-576C12.1, AP004289.2,
AC073052.1, RP11-1264N5.1, RPL7P7, OSBPL9P4, RP4-633I8.3, CLDN20, HMGB3P14, LDHAL6A, SHOC1, CDCA4P1, RP11-631M21.7, AC092881.1, PCDHGB8P, CTD-2339M3.1, PNPT1P1, GAPDHP42, PSAPL1, RP11-631M6.3, PRDX2P3, KRT18P63, CFAP206, RP3-509L4.3, SLC35E2A, ATP6V1G1P4, DUSP28,
OTUD4P1, TAS2R64P, TAS2R20, RP11-477E3.2, AC073410.1, GUSBP4, PRSS48, RP11-1023L17.1, TAS2R15P, SRP72P2, ANKRD36B, AC140076.1, RP11-474L11.5, KRT18P31, RP11-503N18.5, FABP7P1, ETF1P2, SNRPGP18, RP11-731D1.1, GVQW1, RP11-124L9.1, ACTR3BP4, MAPK6P3, RP11-820K3.2, GDF7,
AP004290.1, RP11-312B8.2, TNPO1P1, RP3-415N12.1, KRT17P8, DDX18P5, GPR21, GUSBP3, AP004289.1, RP11-486G15.1, RP11-160A9.3, AC159540.14, KRR1P1, CTD-2381F24.1, RP4-814D15.1, SUMO4, RP11-188C12.2, FAM186B, RP11-216N14.7, RP11-484D2.3, CBX5P1, RP11-767L7.1, PIGFP2, RP11-225N10.3, RP11-673D15.8,
RP11-526K21.2, RP3-472M2.2, RPL12P31, DCD, AC006994.1, RP11-568G11.4, DUTP7, RP11-451O13.1, AFG2A, RP11-311B14.1, ZSCAN20, ILF2P1, NANOGP5, RP11-723O4.6, DDX50P1, AC079807.3, TAS2R3, TAS2R63P, PRH2, RP11-100G15.12, LRRC10, HADHAP1, SEPTIN7P6, RP11-420K10.1, RP1-27O5.3,
RP11-317B17.4, KNOP1P2, AC019070.1, RP11-157K17.5, GNRHR, RBM22P4, TIMM23B, AF131215.1, SMARCE1P1, LFNG, AC007790.4, TSSC2, RP11-815J4.6, AC005042.2, AKR7A2P1, PRMT1P1, RP11-337A23.5, RNF138P1, PHB1P4, SUMO2P16, RP11-532F6.2, RP11-506H20.2, MFSD2B, CTD-2349B8.1, GS1-124K5.2,
AC018463.4, WDR97, RP11-767N6.2, RP11-87O11.1, SMLR1, RP13-93L13.2, AC006042.8, RIMKLBP2, PCDHGB9P, EXOSC3, POM121L7P, TAFA2, VENTXP6, RP11-345P4.6, SPATA1, ATP1B1P1, RP11-235P11.1, POMK, RP11-477L16.2, ACTG1P18, RP11-648O15.1, AC073333.1, BTF3P12, RP4-591B8.2, RP11-174F8.1,
KCNRG, RP11-608O8.2, RP11-365F18.3, APOF, STX19, AC004980.10, AC002429.4, RP4-728D4.3, RAD17P2, EEF1A1P32, XKR6, TAF9BP1, AC003989.4, ZNF107, PHB1P6, PTPN2P1, PDSS1P1, HMGB1P41, TMEM14EP, RP11-508N12.3, RP11-573M3.3, POU5F1P4, AC003989.3, RP11-476C8.2, RP11-820K3.4,
RP11-10G15.4, RP11-767L7.2, RP11-342L8.2, AC008686.1, AC007256.5, SPDYE9, TAS2R4, PPP1R8P1, RBBP4P2, RP11-83A24.1, RP11-173G21.1, RP11-52I18.1, AC092664.1, PCDHA9, AC130709.1, OSBPL9P5, RPS7P15, RP11-753G20.2, POGLUT2P1, AC083875.2, GPR22, AC009967.3, TMPRSS11CP, ZNF859P, ANKRD36C,
NUP35, RP11-497H16.7, RP11-307N16.6, PTP4A2P2, SLC2A3P4, HDAC1P2, SPICE1, COX7CP1, AC007000.10, AP000925.2, TMPRSS11A, DEPDC4, RP11-307F22.2, GS1-165B14.2, EGLN3P1, RPL17P19, SETP5, RP11-380G5.3, RP11-677M14.6, RP11-209D20.2, CES3, HMGN2P38, AC073109.2, RP11-2J18.1, RP11-677N16.1,
RPL18P10, CTD-2179L22.1, RP11-351O1.3, H1-3, HSPE1P13, PHB1P12, TERB2, RP11-144C15.2, PHB1P13, HSPD1P11, AC092835.2, AIG1P1, ABT1P1, RP11-310N16.1, RP11-603K19.1, VDAC1P7, STKLD1, RP11-308D16.2, TAS2R14, ATP6V1G1P7, AKR7L, RP11-46A10.6, NSRP1P1, RP11-504G3.4, RP11-432B6.1
